Organism: Schizosaccharomyces pombe
Source: Gene Ontology annotations
Aspect: biological process
Evidence codes: NAS non-traceable author statement

Genes annotated directly (1):
- put4 (proline transmembrane transporter Put4): involved in, NAS

GO term: proline import across plasma membrane
The directed movement of proline from outside of a cell into the cytoplasmic compartment.
Identifier: GO:1905647
Synonyms: proline import into cell
Parent terms: is a proline transmembrane transport; is a amino acid import across plasma membrane
